GO term: citrate transmembrane transporter activity
Species: Aspergillus nidulans FGSC A4
Database: Gene Ontology annotations
Description: Enables the transfer of citrate, 2-hydroxy-1,2,3-propanetricarboxylate, from one side of a membrane to the other.
Identifier: GO:0015137
Parent terms: is a tricarboxylic acid transmembrane transporter activity
Child terms with annotated genes: citrate secondary active transmembrane transporter activity (3)
Aspect: molecular function
Evidence codes: IEA electronic annotation

Genes annotated directly (3):
- ANIA_05656 (MFS transporter): enables, IEA
- ANIA_07167 (uncharacterized protein): enables, IEA
- ANIA_10920 (uncharacterized protein): enables, IEA

Further genes annotated to more specific terms (3):
ANIA_03461, ANIA_05298, ANIA_08274
